GO term: D-glucose binding
Species: Drosophila melanogaster
Database: Gene Ontology annotations
Description: Binding to D-enantiomers of glucose.
Identifier: GO:0005536
Parent terms: is a monosaccharide binding
Aspect: molecular function
Evidence codes: IEA electronic annotation; ISS sequence or structural similarity

Genes annotated directly (1):
- Glut3 (Glucose transporter type 3): enables, ISS

Genes annotated directly: enables, IEA (4):
- Hex-A (Hexokinase A)
- Hex-C (Hexokinase C)
- Hex-t2 (Hexokinase testis 2)
- Hex-t1 (Hexokinase testis 1)
